# Hedgehog

Organism: Mus musculus
Source: NetPath, Enrichment Map gene sets
Note: members projected from human orthologs

Genes (24):
- Gli1 (GLI-Kruppel family member GLI1)
- Gli2 (GLI-Kruppel family member GLI2)
- Ctnnb1 (catenin beta 1)
- Med6 (mediator complex subunit 6)
- Prkaca (protein kinase, cAMP dependent, catalytic, alpha)
- Grk2 (G protein-coupled receptor kinase 2)
- Ywhae (tyrosine 3-monooxygenase/tryptophan 5-monooxygenase activation protein, epsilon polypeptide)
- Ihh (Indian hedgehog)
- Stk36 (serine/threonine kinase 36)
- Med23 (mediator complex subunit 23)
- Ptch2 (patched 2)
- Dyrk1a (dual-specificity tyrosine phosphorylation regulated kinase 1a)
- Cdk8 (cyclin dependent kinase 8)
- Arrb2 (arrestin, beta 2)
- Boc (BOC cell adhesion associated, oncogene regulated)
- Sufu (SUFU negative regulator of hedgehog signaling)
- Dhh (desert hedgehog)
- Med1 (mediator complex subunit 1)
- Sap18b (Sin3A-associated polypeptide 18B)
- Gas1 (growth arrest specific 1)
- Ptch1 (patched 1)
- Med12 (mediator complex subunit 12)
- Hhip (Hedgehog-interacting protein)
- Kif27 (kinesin family member 27)
